meiotic DNA recombinase assembly
Schizosaccharomyces pombe, Gene Ontology annotations

During meiosis, the aggregation, arrangement and bonding together of strand exchange proteins (recombinases) to form higher order oligomers on single-stranded DNA.

Identifier: GO:0000707
Parent terms: is a DNA recombinase assembly; is a meiosis I cell cycle process
Child terms with annotated genes: meiotic DNA recombinase assembly involved in reciprocal meiotic recombination (2)
Aspect: biological process
Evidence codes: IBA biological aspect of ancestor; IDA direct assay

Genes annotated directly (3):
- rad55 (DNA recombination mediator, RecA family ATPase Rad55/Rhp55): involved in, IBA
- sfr1 (DNA recombination mediator Sfr1): involved in, IDA PMID:32204793
- swi5 (protein Swi5): involved in, IDA PMID:32204793

Complexes and other annotated entities (1):
- SWI5-SFR1 recombination accessory factor complex: involved in, IDA PMID:32204793
